Organism: Rattus norvegicus
Source: Rat Genome Database disease ontology annotations
Evidence codes: ISO sequence orthology

Genes annotated directly (1):
- Slc4a1 (solute carrier family 4 member 1 (Diego blood group)): ISO from CTD; ISO from OMIM; ISO from ClinVar PMID:10745622; 1 more

Disease: Ovalocytosis, Malaysian-Melanesian-Filipino Type
Identifier: DOID:9008912
Synonyms: EL4; ELLIPTOCYTOSIS 4; ELLIPTOCYTOSIS, STOMATOCYTIC HEREDITARY; HE, STOMATOCYTIC; SAO; Southeast Asian ovalocytosis
Parent terms: is a hereditary elliptocytosis
